# Down syndrome cell-adhesion molecules (DSCAM)

Organism: Drosophila melanogaster
Source: FlyBase gene groups

Members (4):
Dscam1, Dscam2, Dscam3, Dscam4

Identifier: FBgg0000722
Parent terms: subgroup of Transmembrane receptors (TM-R)
